Organism: Homo sapiens
Source: ChEA3 tissue library, other lower GI
Content: genes co-expressed with the factor in samples of this tissue

Co-expressed genes (299):
RP11-266K4.1, GNRHR, DONSON, RP11-815J4.6, OR2C3, ZNF518A, MRPS31P4, ALG1L2, CASP8AP2, OBI1, ZNF512, SLC30A5, ZNF550, ZNF718, ZNF761, ZNF322, AC007875.2, SEC22B, LRRC37A6P, SMURF2, LRRC37BP1, CC2D2B, KLRA1P, RP11-496H1.1, CTD-2083E4.5,
MRPS31P5, ALG10, ZNF883, C3orf38, VDAC1P8, SEPTIN14P19, SCAMP1, AC009120.3, HAPSTR1, XX-CR54.1, BEND3P1, ANKRD18DP, FAM90A2P, AC092835.2, ZNF23, MYO1H, RP5-1173I20.1, FAM91A1, SMAD1, PLGLB1, RP11-504P24.3, CTC-459F4.6, IFT70A, CTD-2116N17.1, ZNF267,
PIP4P2, RAB40A, RP11-1023L17.1, LINC03124, SMG1P6, WEE2, IFT70B, RP5-1021I20.4, RPL23AP17, TTBK2, SUGT1P1, AC007326.1, DDIT4L, PARG, TAS2R12P, SNX18P3, FBXL13, RAB28P5, TMC3, YTHDF3, BP-21264C1.1, LRRC37A17P, ARHGAP11B, FAM91A3P, ANKRD6,
DUXAP9, RP11-726G1.1, AC016582.2, RP11-611O2.3, DET1, CSNK1A1P1, RP11-295P9.13, EIF2AK3, RPSAP41, RP11-553K23.2, TEX21P, RP1-152L7.5, PARGP1, CSNK1G1, SUGT1P3, STAT4, PRIM2, RP11-335G20.7, RP4-777O23.3, CECR7, WDR89, FAR2P4, RP11-206L10.8, CEP164P1, ZC3H12B,
RPL23AP81, TPTE2, BX004987.1, LL22NC03-80A10.6, TMEM128, RP11-308D16.2, RP11-1305N21.3, PLGLB2, BMS1P22, HLA-L, RP11-495P10.10, COCH, GXYLT1P4, AC098826.5, BMS1P1, RP11-27I1.4, ZRANB1, LRRC8B, RPL30P2, ULK4P2, ROCK1P1, LRRC7, POLR1HASP, GPN1, BEND3,
TPTEP1, RP11-204M4.2, ZNF101P2, ENPP7P8, ANKRD18CP, RP11-453E17.3, ORC3, NBPF1, RRN3P2, RP11-848G14.2, RP11-15B24.5, ZNF256, RP5-901A4.4, FGF14, TSLP, SMURF2P1, PPP1R2, GUSBP1, OR2A20P, DCP1A, NUTM2D, KIZ, STX6, THUMPD3, CTD-2649C14.1,
ADCY10P1, CR848007.2, CDH9, RCAN3, RP11-248C1.3, RP11-481A20.10, MGAT2, RP11-43F13.1, DEFB109A, BMS1P2, MYOT, AC068279.3, RP11-119D9.4, NT5C1B, RP11-348H3.4, TTN, CSNK1A1, ARK2N, ZNF845, CTC-527H23.1, MYLK4, LDHAL6FP, SMIM35, ZFP92, RP11-50E11.2,
UHRF2P1, C1QTNF9, L3HYPDH, CTD-2331H12.8, METTL21EP, KIAA1549L, CCDC192, CTD-2313N18.7, BP-2189O9.2, OVOS2P, NBPF3, GLYATL1P1, BDNF, TAC4, ZNF337, RP4-533D7.3, AC002429.5, HDX, RP11-55J15.2, MAL2, RNY4P13, RNF2, IGSF5, ADAM20P1, ZNF705EP,
SCG3, GPR65, SETMAR, CREB1, NDUFV2P1, CTD-2285G11.1, AC011043.1, AC007283.4, ANKRD18EP, ROCK1, DEFB109D, AC079781.7, LDHAL6B, AC010547.9, NOL10, RP11-128B16.5, UPP2, RP11-1396O13.1, RP11-643G16.4, PTPRQ, ZP3RP, KRT17P4, EAF1, CD99P1, RP11-702H23.2,
RP11-23J9.7, UBE2L4, TAOK1, ANKEF1, RXYLT1, RP11-497H16.7, LRRC37A15P, RP11-275F13.3, RP11-146B14.1, KRTAP5-11, RIOX1, ZKSCAN2, RP11-369J21.13, RSU1P3, CCDC150P1, RP11-550I24.3, GANC, RP11-303G3.6, DGKK, TMSB4XP6, NSUN6, GS1-124K5.8, FAM184B, TRGV7, OOSP1,
BMS1, HMGN2P30, TTC6, CTB-20D2.1, RP11-231P20.5, LINC00431, AC144568.4, RP11-144C15.1, UBE2Q2P6, BAALC, BLID, LHX4, AC004381.8, UBXN8, PGBD4P3, ENPP7P10, CERS6, OSGEPL1, KDM4E, BMS1P17, GPR61, OR52H2P, TCAF2P1, CDRT15, OFCC1,
RPL23AP30, OR2A1, CD96, RBBP4P2, TEX12, NLRP3P1, RFPL3S, RP11-262H14.11, ESRRAP2, CCDC196, NUDT3, ADAM20, ENPP7P4, CD101, RPS21P4, PRSS51, TPTE2P6, U82670.9, TIRAP, RPL3L, MTND1P11, MRPL35P2, RP11-382B18.5, OR5BK1P

Transcription factor: ZFP90 (ZFP90 zinc finger protein)
